Organism: Homo sapiens
Source: Rat Genome Database disease ontology annotations
Evidence codes: IAGP association of genotype and phenotype

Genes annotated directly (1):
- MYBPC3 (myosin binding protein C3): IAGP from ClinVar; IAGP from OMIM; IAGP from ClinVar PMID:11499718; 34 more

Disease: dilated cardiomyopathy 1MM
A dilated cardiomyopathy that has material basis in heterozygous mutation in the MYBPC3 gene on chromosome 11p11.
Identifier: DOID:0081158
Synonyms: CMD1MM; Left Ventricular Noncompaction 10; LVNC10
Parent terms: is a autosomal dominant disease; is a Dilated Cardiomyopathy with Left Ventricular Noncompaction
